Organism: Homo sapiens
Source: Harmonizome dataset HMDB Metabolites of Enzymes
Set type: metabolite
Association: protein-metabolite associations by manual literature curation
Measurement: association by literature curation

Genes (34):
APOA1, APOA4, APOA5, APOB, APOC3, APOE, CD36, CEL, CES1, CETP, CPT1A, CPT1B, CPT2, DGAT1, DGAT2, LIPA, LIPC, LIPE, LIPF, LIPG, LPL, MGLL, MOGAT1, MOGAT2, MOGAT3,
MTTP, P4HB, PLB1, PNLIP, PNLIPRP1, PNLIPRP2, PNPLA3, PNPLA4, SLC27A1

Gene list: TG(22:2(13Z,16Z)/20:1(11Z)/22:4(7Z,10Z,13Z,16Z))
Link: http://www.hmdb.ca/metabolites/HMDB54452
